# 11-cis retinal binding

Organism: Gallus gallus
Source: Gene Ontology annotations
Aspect: molecular function
Evidence codes: IDA direct assay; IEA electronic annotation; ISS sequence or structural similarity

Binding to 11-cis retinal, an isomer of retinal that plays an important role in the visual process in most vertebrates. 11-cis retinal combines with opsin in the rods (scotopsin) to form rhodopsin or visual purple. Retinal is one of the three compounds that makes up vitamin A.

Genes annotated directly (5):
- ABCA4 (ATP binding cassette subfamily A member 4): enables, IEA
- OPN4 (opsin 4): enables, IEA
- OPN5 (opsin 5): enables, IDA PMID:21135214; IEA
- RHO (rhodopsin): enables, ISS
- RLBP1 (retinaldehyde binding protein 1): enables, IEA

Identifier: GO:0005502
Synonyms: 11-cis retinaldehyde binding
Parent terms: is a retinal binding
